Organism: Danio rerio
Source: FishEnrichr library GO Biological Process 2018
Set type: genes annotated to a Gene Ontology biological process

Genes (13):
- atp6ap1b (ATPase H+ transporting accessory protein 1b)
- atp6v0d1 (ATPase H+ transporting V0 subunit d1)
- gpr143 (G protein-coupled receptor 143)
- pmela (premelanosome protein a)
- pmelb (premelanosome protein b)
- rab32a (RAB32a, member RAS oncogene family)
- rab32b (RAB32b, member RAS oncogene family)
- rab38b (RAB38b, member of RAS oncogene family)
- rab38c (RAB38c, member of RAS oncogene family)
- tyr (tyrosinase)
- tyrp1a (tyrosinase-related protein 1a)
- tyrp1b (tyrosinase-related protein 1b)
- zgc:162171 (zgc:162171)

Gene list: melanosome organization (GO:0032438)
